Organism: Homo sapiens
Source: GenCC gene-disease validity submissions

Genes (1):
- PHF21A (PHD finger protein 21A): strong (autosomal dominant, G2P) PMID:36843358 PMID:36876344

Disease: Potocki-Shaffer syndrome
Identifier: MONDO:0011022
